Kyphoscoliotic Ehlers-Danlos syndrome due to FKBP22 deficiency ORPHA:300179
Homo sapiens, Enrichr library Orphanet Augmented 2021

Set type: genes associated with a disease
Resource: http://www.orphadata.org/

Genes (101):
ABL2, ADAM9, ALDH1L2, ANTXR1, ARHGAP29, ARMC9, ARSJ, ARSK, ASPH, BPNT2, C5orf24, CALU, CAVIN1, CCN1, CFL2, CHST3, CLDN12, CLIC4, CLMP, COL12A1, COL8A1, DCBLD2, DOCK7, DPY19L4, EIF2AK4,
EMC1, ENAH, EXTL2, FAM114A1, FAT1, FBN1, FERMT2, FGF2, FKBP10, FKBP14, FKBP7, FKBP9, FKTN, FN1, FRMD6, GJC1, GNG12, GPR161, GPR176, GPX8, GXYLT2, ITGAV, ITGB1, KDELR2, KDELR3,
KIRREL1, LAMB1, LAMC1, LARP6, LMAN1, LOX, LOXL2, MCFD2, NCKAP1, OSMR, P3H1, P3H4, P4HA2, P4HA3, PAPPA, PCYOX1, PGM3, PLOD2, PPFIBP1, PRRG1, PTPN14, PYGO1, RAB23, RAI14, RASSF8,
RBFOX2, RCN1, RCN2, RPGRIP1L, SEC23A, SEPTIN11, SIX4, SMAD5, SPATS2, SSR3, STC2, SYDE1, TANC1, TEAD1, TLCD5, TMEM237, TMEM263, TMTC3, TNPO1, TTC23, TTL, TWSG1, UGGT2, VGLL3, WWTR1,
ZBTB8A
